Organism: Aspergillus nidulans FGSC A4
Source: Gene Ontology annotations
Aspect: molecular function
Evidence codes: IBA biological aspect of ancestor

Genes annotated directly (1):
- ANIA_04093: enables, IBA

GO term: tRNA-specific adenosine-37 deaminase activity
Catalysis of the reaction: adenosine-37 + H2O = inosine-37 + NH4+, in a tRNA-Ala molecule.
Identifier: GO:0043829
Synonyms: tRNA(Ala)-A37 deaminase activity; tRNA-specific adenosine deaminase 1
Parent terms: is a tRNA-specific adenosine deaminase activity
